Set: MP:0008730 fused phalanges
Species: Mus musculus
Database: Enrichr library MGI Mammalian Phenotype 2017
Set type: genes associated with a phenotype

Genes (13):
- Bmpr1b (bone morphogenetic protein receptor, type 1B)
- Fbn2 (fibrillin 2)
- Fmn1 (formin 1)
- Frem2 (Fras1 related extracellular matrix protein 2)
- Fstl1 (follistatin-like 1)
- Gdf5 (growth differentiation factor 5)
- Irf6 (interferon regulatory factor 6)
- Jag2 (jagged 2)
- Lrp4 (low density lipoprotein receptor-related protein 4)
- Myo10 (myosin X)
- Porcn (porcupine O-acyltransferase)
- Scube3 (signal peptide, CUB domain, EGF-like 3)
- Wnt7a (WNT family member 7A)
